Organism: Drosophila melanogaster
Source: Gene Ontology annotations
Aspect: biological process
Evidence codes: HMP high-throughput mutant phenotype; IBA biological aspect of ancestor; IDA direct assay; IEA electronic annotation; IEP expression pattern; IGI genetic interaction; IMP mutant phenotype; ISS sequence or structural similarity; NAS non-traceable author statement; TAS traceable author statement

Genes annotated directly (97):
- upd1 (unpaired 1): involved in, HMP PMID:19520911
- Hat1 (Histone acetyltransferase 1): involved in, HMP PMID:19520911
- imd (immune deficiency): involved in, TAS PMID:14557290; TAS PMID:15032585
- Spn38F (Serpin 38F): involved in, IMP PMID:17110486
- Drs (Drosomycin): involved in, TAS PMID:15032585
- sick (sickie): involved in, IMP PMID:15221030
- PGRP-LA (Peptidoglycan recognition protein LA): involved in, IEP PMID:23922788
- Diap2 (Death-associated inhibitor of apoptosis 2): involved in, IMP PMID:16894030; IMP PMID:17068333; IMP PMID:22549468
- key (kenny): involved in, IMP PMID:11823479; IMP PMID:11912488; IMP PMID:14684822; IMP PMID:19046341; 2 more
- Vap33 (VAMP-associated protein 33kDa): involved in, IMP PMID:19046341
- akirin (akirin): involved in, IMP PMID:18066067
- Tep2 (Thioester-containing protein 2): involved in, IMP PMID:16336044
- PGRP-SD (Peptidoglycan recognition protein SD): involved in, IMP PMID:27851910
- Ubc7 (Ubiquitin conjugating enzyme 7): involved in, HMP PMID:19520911
- unc-45 (uncoordinated 45): involved in, HMP PMID:19520911
- Listericin (listericin): involved in, IDA PMID:20348097; IMP PMID:20348097
- Ide (Insulin degrading metalloproteinase): involved in, HMP PMID:19520911
- MED6 (Mediator complex subunit 6): involved in, HMP PMID:19520911
- CG42564 (uncharacterized protein): involved in, IDA PMID:17110486
- dome (domeless): involved in, HMP PMID:19520911
- EMRE (Essential MCU regulator): involved in, HMP PMID:19520911
- SPE (Spatzle-Processing Enzyme): involved in, IMP PMID:16631589
- Atg6 (Autophagy-related 6): involved in, HMP PMID:19520911
- TM9SF4 (Transmembrane 9 superfamily protein member 4): involved in, IMP PMID:18796536
- Sr-CI (Scavenger receptor class C, type I): involved in, TAS PMID:14602069
- Nxt1 (NTF2-related export protein 1): involved in, HMP PMID:19520911
- Fit1 (Fermitin 1): involved in, IMP PMID:19046341
- CG14722 (uncharacterized protein): involved in, IMP PMID:19046341
- CecB (Cecropin B): involved in, IDA PMID:2390977; IBA; IEA
- LUBEL (Linear Ubiquitin E3 ligase): involved in, IMP PMID:30026495
- Dredd (Death related ced-3/Nedd2-like caspase): involved in, IMP PMID:11269502; IMP PMID:16399077; IMP PMID:19046341; HMP PMID:19520911; 2 more
- GstO2 (Glutathione S transferase O2): involved in, HMP PMID:19520911
- spz (spatzle): involved in, IMP PMID:26843333
- CG13994 (uncharacterized protein): involved in, HMP PMID:19520911
- betaCOP (Coat Protein (coatomer) beta): involved in, HMP PMID:19520911
- Su(var)2-10 (Suppressor of variegation 2-10): involved in, HMP PMID:19520911
- Rel (Relish): involved in, IMP PMID:16894030; IGI with PGRP-LE PMID:17129215; IMP PMID:18066067; IMP PMID:19046341; 2 more
- CG14411 (uncharacterized protein): involved in, IMP PMID:19046341
- faf (fat facets): involved in, HMP PMID:19520911
- CG6168 (uncharacterized protein): involved in, IMP PMID:17110486
- Fadd (Fas-associated death domain): involved in, IMP PMID:12433364; IGI with PGRP-LE PMID:17129215; IMP PMID:19046341; HMP PMID:19520911
- Mtk (Metchnikowin): involved in, IMP PMID:18550807
- Ars2 (Arsenic resistance protein 2): involved in, IMP PMID:19046341
- sphinx2 (sphinx2): involved in, IMP PMID:16631589
- htl (heartless): involved in, HMP PMID:19520911
- CG42359 (uncharacterized protein): involved in, HMP PMID:19520911
- sax (saxophone): involved in, HMP PMID:19520911
- CecA2 (Cecropin A2): involved in, IDA PMID:2390977; IEP PMID:9405661; IBA; IEA
- LanB1 (LanB1): involved in, HMP PMID:19520911
- CecC (Cecropin C): involved in, IDA PMID:1740152; IBA; IEA
- sphinx1 (sphinx1): involved in, IMP PMID:16631589
- Traf4 (TNF-receptor-associated factor 4): involved in, IMP PMID:19046341
- Prosalpha6T (Proteasome alpha6 subunit, Testis-specific): involved in, HMP PMID:19520911
- Crag (Calmodulin-binding protein related to a Rab3 GDP/GTP exchange protein): involved in, HMP PMID:19520911
- spirit (Serine Protease Immune Response Integrator): involved in, IMP PMID:16631589
- CG32795 (uncharacterized protein): involved in, HMP PMID:19520911
- Rala (Ras-like protein A): involved in, HMP PMID:19520911
- insc (inscuteable): involved in, IMP PMID:19046341
- AttA (Attacin-A): involved in, NAS PMID:10767526; IDA PMID:19711194; IDA PMID:35720331; IEP PMID:9405661
- Hr78 (Hormone-receptor-like in 78): involved in, HMP PMID:19520911
- Tasp1 (Taspase 1): involved in, IMP PMID:19046341
- Nsun5 (Nop2/Sun-like domain containing protein 5): involved in, HMP PMID:19520911
- RluA-2 (RluA pseudouridine synthase 2): involved in, HMP PMID:19520911
- PDCD-5 (Programmed Cell Death 5): involved in, HMP PMID:19520911
- Jra (Jun-related antigen): involved in, IMP PMID:35255103
- kug (kugelei): involved in, HMP PMID:19520911
- SP2353 (SP2353): involved in, HMP PMID:19520911
- Glyp (Glycogen phosphorylase): involved in, HMP PMID:19520911
- aub (aubergine): involved in, HMP PMID:19520911
- cathD (cathepsin D): involved in, IMP PMID:19046341
- PGRP-LC (Peptidoglycan recognition protein LC): involved in, IMP PMID:11912488; IMP PMID:14684822; IDA PMID:18308747; IMP PMID:27548432
- PGRP-LE (Peptidoglycan recognition protein LE): involved in, IMP PMID:17129215; IMP PMID:31404632
- wun (wunen): involved in, HMP PMID:19520911
- HBS1 (HBS1): involved in, HMP PMID:19520911
- subdued (subdued): involved in, IMP PMID:24192034
- LysE (Lysozyme E): involved in, HMP PMID:19520911; ISS
- mtd (mustard): involved in, IMP PMID:22427641
- slif (slimfast): involved in, HMP PMID:19520911
- Tak1 (TGF-beta activated kinase 1): involved in, IMP PMID:16894030; IGI with PGRP-LE PMID:17129215; IMP PMID:22549468
- CBP (sarcoplasmic calcium-binding protein): involved in, IMP PMID:19046341
- Coq2 (Coenzyme Q biosynthesis protein 2): involved in, IMP PMID:21518260
- Sec31 (Secretory 31): involved in, HMP PMID:19520911
- bsk (basket): involved in, IGI with Jra PMID:35255103
- eIF3f1 (eukaryotic translation initiation factor 3 subunit f1): involved in, IMP PMID:38279019
- Kots (Kotsubu): involved in, HMP PMID:19520911
- Pebp1 (Phosphatidylethanolamine-binding protein 1): involved in, IMP PMID:19545586
- egr (eiger): involved in, IMP PMID:15562316; IMP PMID:19046341
- Cyp6a20 (Cytochrome P450 6a20): involved in, IMP PMID:19046341
- Wwox (WW domain containing oxidoreductase): involved in, IMP PMID:19046341
- Pp1alpha-96A (Protein phosphatase 1alpha at 96A): involved in, HMP PMID:19520911
- lncRNA:CR33942 (long non-coding RNA:CR33942): involved in, IDA PMID:35720331
- DptA (Diptericin A): involved in, HMP PMID:19520911; IDA PMID:35720331; IEP PMID:9405661
- Dro (Drosocin): involved in, IDA PMID:7588819; IDA PMID:8325867; IEP PMID:9405661
- CecA1 (Cecropin A1): involved in, IDA PMID:2390977; IEP PMID:9405661; IBA; IEA
- NUCB1 (Nucleobindin 1): involved in, IMP PMID:19046341
- DPCoAC (Dephosphocoenzyme A carrier): involved in, HMP PMID:19520911
- Etl1 (Etl1): involved in, HMP PMID:19520911

Genes annotated directly: involved in, ISS (14):
- CG11159 (uncharacterized protein)
- CG16756 (uncharacterized protein)
- CG16799 (uncharacterized protein)
- CG30062 (uncharacterized protein)
- CG6421 (uncharacterized protein)
- CG6426 (uncharacterized protein)
- CG6429 (uncharacterized protein)
- CG7798 (uncharacterized protein)
- CG8492 (uncharacterized protein)
- LysB (Lysozyme B)
- LysD (Lysozyme D)
- LysP (Lysozyme P)
- LysS (Lysozyme S)
- LysX (Lysozyme X)

Shown not to apply (2):
- GNBP1 (Gram-negative bacteria binding protein 1): involved in, IMP PMID:14684822; IMP PMID:14722090
- Traf6 (TNF-receptor-associated factor 6): involved in, IMP PMID:16894030

GO term: defense response to Gram-negative bacterium
Reactions triggered in response to the presence of a Gram-negative bacterium that act to protect the cell or organism.
Identifier: GO:0050829
Synonyms: defence response to Gram-negative bacteria; defence response to Gram-negative bacterium; defense response to Gram-negative bacteria
Parent terms: is a defense response to bacterium
